Organism: Rattus norvegicus
Source: Gene Ontology annotations
Aspect: biological process
Evidence codes: ISS sequence or structural similarity

Genes annotated directly (1):
- Nos2 (nitric oxide synthase 2): involved in, ISS

Further genes annotated to more specific terms (1):
Gapdh

GO term: peptidyl-cysteine S-nitrosylation
The covalent addition of a nitric oxide (NO) group to the sulphur (S) atom of a cysteine residue in a protein, to form peptidyl-S-nitrosyl-L-cysteine.
Identifier: GO:0018119
Synonyms: protein S-nitrosylation; S-nitrosylation
Parent terms: is a protein nitrosylation
Child terms with annotated genes: peptidyl-cysteine S-trans-nitrosylation (1)
